EF-hand 7
Homo sapiens, Enrichr library Pfam Domains 2019

Set type: genes whose proteins contain a domain or belong to a family
Resource: https://pfam.xfam.org/

Genes (84):
LPCAT2, SLC25A25, P4HTM, CLXN, CAPSL, RCN1, CABP1, MCFD2, CALB1, GUCA1C, SDF4, CALML5, CALML3, CIB3, CETN1, RCVRN, PLS3, CHP1, NCS1, CALN1, CIB4, PPP2R3B, NUCB1, CIB1, DST,
CALM2, GUCA1B, RASGRP2, VSNL1, PVALEF, KCNIP4, CALML4, GPD2, CRACR2A, CIB2, RASEF, PPEF2, MACF1, PLS1, PVALB, CALB2, EFCAB7, SLC25A24, CABP2, CABP4, CABP7, SCGN, CAPS, CALM1, PPEF1,
CETN3, PEF1, SPTAN1, FKBP14, KCNIP2, CETN2, GUCA1A, TNNC1, CALML6, DGKB, CABP5, HPCAL4, CHP2, EFCAB11, PPP3R2, CALM3, SLC25A23, PDCD6, HPCAL1, PPP3R1, OCM2, TNNC2, KCNIP1, LCP1, PPP2R3A,
HPCA, EFHB, EFHD1, EFCAB6, RHBDL3, NUCB2, OCM, KCNIP3, NCALD
